Presbycusis
Mus musculus, Rat Genome Database disease ontology annotations

Gradual bilateral hearing loss associated with aging that is due to progressive degeneration of cochlear structures and central auditory pathways. Hearing loss usually begins with the high frequencies then progresses to sounds of middle and low frequencies.

Identifier: DOID:9000307
Synonyms: age-related hearing impairment; Age-related hearing loss; ARHL; Presbyacusia; Presbycuses; Senile deafness
Parent terms: is a sensorineural hearing loss; is a Diseases of the Aged
Evidence codes: IAGP association of genotype and phenotype; IDA direct assay; IEP expression pattern; IMP mutant phenotype; ISO sequence orthology

Genes annotated directly (19):
- Tbc1d24 (TBC1 domain family, member 24): ISO PMID:24729539
- Aqp4 (aquaporin 4): severity, IEP PMID:19070604
- Cacna1d (calcium channel, voltage-dependent, L type, alpha 1D subunit): IEP PMID:23470431
- Sod2 (superoxide dismutase 2, mitochondrial): ISO PMID:24505357
- Tyr (tyrosinase): onset, IMP PMID:19141317 | treatment, IMP PMID:19843244
- Il1r2 (interleukin 1 receptor, type II): IDA PMID:22652460
- Sod1 (superoxide dismutase 1, soluble): IEP PMID:11678164 | severity, IMP PMID:10464373
- Bdnf (brain derived neurotrophic factor): ISO PMID:17168119
- Actg1 (actin, gamma, cytoplasmic 1): ISO from GAD PMID:15118671
- Gstt1 (glutathione S-transferase, theta 1): susceptibility, ISO PMID:22965834
- Cdh23 (cadherin related 23 (otocadherin)): IAGP PMID:12910270
- Nat2 (N-acetyltransferase 2 (arylamine N-acetyltransferase)): susceptibility, ISO PMID:16369173
- Cat (catalase): IEP PMID:11678164
- Polg (polymerase (DNA directed), gamma): IMP PMID:21664445
- Sirt3 (sirtuin 3): ISO PMID:24505357
- Edn1 (endothelin 1): susceptibility, ISO PMID:19358249
- Hspb1 (heat shock protein family B (small) member 1): IEP PMID:24587312
- Gstm1 (glutathione S-transferase, mu 1): susceptibility, ISO PMID:17513527
- Slc26a5 (solute carrier family 26, member 5): ISO PMID:19111601

Shown not to apply (3):
- Cdh23 : no association, ISO PMID:22581638
- Gstm1 : no association, ISO PMID:15891640
- Gstt1 : no association, ISO PMID:15891640
